# proton transmembrane transport

Organism: Drosophila melanogaster
Source: Gene Ontology annotations
Aspect: biological process
Evidence codes: IBA biological aspect of ancestor; IC inferred by curator; IDA direct assay; IEA electronic annotation; IGI genetic interaction; IMP mutant phenotype; ISM sequence model; ISS sequence or structural similarity

The directed movement of a proton across a membrane.

Genes annotated directly (31):
- ATPsynCF6 (ATP synthase, coupling factor 6): involved in, IEA; ISS
- ATPsynD (ATP synthase, subunit D): involved in, IEA; ISS
- CG11269 (uncharacterized protein): involved in, IBA
- Letm1 (Leucine zipper and EF-hand containing transmembrane protein 1): involved in, IMP PMID:20026556
- Ndae1 (Na[+]-driven anion exchanger 1): involved in, IDA PMID:10827195
- OtopLa (Otopetrin-like a): involved in, IDA PMID:34140480; IEA; IBA
- OtopLb (Otopetrin-like b): involved in, IEA; IBA
- OtopLc (Otopetrin-like c): involved in, IDA PMID:29371428; IEA; IBA
- RNASEK (Ribonuclease kappa): involved in, IBA
- Vha100-1 (Vacuolar H[+] ATPase 100kD subunit 1): involved in, IEA; IBA; ISS PMID:10340851
- Vha100-2 (Vacuolar H[+] ATPase 100kD subunit 2): involved in, IEA; IBA; ISS PMID:10340851
- Vha100-3 (Vacuolar H[+] ATPase 100kD subunit 3): involved in, IEA; IBA; ISS PMID:10340851
- Vha100-4 (Vacuolar H[+] ATPase 100kD subunit 4): involved in, IEA; ISS; IBA
- Vha100-5 (Vacuolar H[+] ATPase 100kD subunit 5): involved in, IEA; ISS; IBA
- Vha13 (Vacuolar H[+] ATPase 13kD subunit): involved in, IC PMID:15855386; IEA
- Vha14-1 (Vacuolar H[+] ATPase 14kD subunit 1): involved in, IC PMID:15855386; IEA
- Vha16-1 (Vacuolar H[+] ATPase 16kD subunit 1): involved in, IC PMID:15855386; IEA
- Vha26 (Vacuolar H[+]-ATPase 26kD subunit): involved in, IC PMID:15855386; IEA; IBA
- Vha36-1 (Vacuolar H[+] ATPase 36kD subunit 1): involved in, IC PMID:15855386; IEA
- Vha44 (Vacuolar H[+] ATPase 44kD subunit): involved in, IC PMID:15855386; IEA; ISS PMID:9584098
- Vha55 (Vacuolar H[+]-ATPase 55kD subunit): involved in, IC PMID:15855386; IGI with SGD:S000000331 PMID:16735441; IEA; IBA
- Vha68-1 (Vacuolar H[+] ATPase 68kD subunit 1): involved in, IEA; IBA
- Vha68-2 (Vacuolar H[+] ATPase 68 kDa subunit 2): involved in, IC PMID:15855386; IEA; IBA
- Vha68-3 (Vacuolar H[+] ATPase 68kD subunit 3): involved in, IC; IEA; IBA
- VhaAC39-1 (Vacuolar H[+] ATPase AC39 subunit 1): involved in, IC PMID:15855386; IEA
- VhaM9.7-a (Vacuolar H[+] ATPase M9.7 subunit a): involved in, IEA; IBA; ISM
- VhaM9.7-b (Vacuolar H[+] ATPase M9.7 subunit b): involved in, IC PMID:15855386; IEA; IBA; ISM
- VhaM9.7-c (Vacuolar H[+] ATPase M9.7 subunit c): involved in, IEA; IBA; ISM
- VhaM9.7-d (Vacuolar H[+] ATPase M9.7 subunit d): involved in, IEA; IBA; ISM
- VhaPPA1-1 (Vacuolar H[+] ATPase PPA1 subunit 1): involved in, IC PMID:15855386; IEA
- VhaSFD (Vacuolar H[+]-ATPase SFD subunit): involved in, IC PMID:15855386; IEA

Genes annotated directly: involved in, IEA (50):
ND-51 ND-30 ATPsynGL ND-51L2 ND-23 Cyt-c1L Nha2 ATPsynbetaL mt:ND6 mt:ND4 mt:ND2 mt:ND4L ATPsynC ND-49L mt:ND1 aralar1 mt:ND5 VGAT ND-75 mt:CoIII ND-24 prt mah ND-24L Nhe1
ND-49 ATPsynbeta Cyt-c1 blw CG2076 Nhe2 ClC-c CG5989 Nhe3 CG17300 mt:ATPase8 Vmat ClC-b RFeSP ND-51L1 mt:CoII Nha1 ATPsynCF6L knon mt:Cyt-b mt:ND3 CG15719 mt:CoI mt:ATPase6 VAChT

Genes annotated directly: involved in, ISS (8):
- ATPsynepsilonL (ATP synthase, epsilon subunit-like)
- ATPsynO (ATP synthase, oligomycin sensitivity conferring protein)
- ATPsynB (ATP synthase, subunit B)
- ATP6AP2 (ATPase H+ transporting accessory protein 2)
- sun (stunted)
- ATPsynG (ATP synthase, subunit G)
- ATPsynF (ATP synthase, subunit F)
- ATPsynE (ATP synthase, subunit E)

Genes annotated directly: involved in, IEA; ISM (4):
- Vha16-5 (Vacuolar H[+] ATPase 16kD subunit 5)
- Vha16-3 (Vacuolar H[+] ATPase 16kD subunit 3)
- Vha16-4 (Vacuolar H[+] ATPase 16kD subunit 4)
- Vha16-2 (Vacuolar H[+] ATPase 16kD subunit 2)

Genes annotated directly: involved in, IC; IEA (5):
- Vha36-2 (Vacuolar H[+] ATPase 36kD subunit 2)
- Vha36-3 (Vacuolar H[+] ATPase 36kD subunit 3)
- Vha14-2 (Vacuolar H[+] ATPase 14kD subunit 2)
- VhaPPA1-2 (Vacuolar H[+] ATPase PPA1 subunit 2)
- VhaAC39-2 (Vacuolar H[+] ATPase AC39 subunit 2)

Complexes and other annotated entities (5):
- Mitochondrial respiratory chain complex I: involved in, IEA
- Mitochondrial respiratory chain complex III: involved in, IEA
- Mitochondrial respiratory chain complex III, testis-specific variant: involved in, IEA
- Mitochondrial respiratory chain complex IV: involved in, IEA
- Mitochondrial respiratory chain complex IV, testis-specific variant: involved in, IEA

Further genes annotated to more specific terms (3):
- ND-20 (NADH dehydrogenase (ubiquinone) 20 kDa subunit)
- ND-20L (NADH dehydrogenase (ubiquinone) 20 kDa subunit-like)
- VhaAC45RP (VhaAC45-related protein)

Identifier: GO:1902600
Synonyms: hydrogen ion transmembrane transport; hydrogen transmembrane transport
Parent terms: is a monoatomic cation transmembrane transport
Child terms with annotated genes: energy coupled proton transmembrane transport, against electrochemical gradient (4); synaptic vesicle lumen acidification (2)
